Organism: Homo sapiens
Source: Harmonizome dataset GO Biological Process Annotations 2015
Set type: biological process

Genes (10):
ACVR2B ACVRL1 BMPR2 CCBE1 FLT4 FOXC2 PDPN PROX1 PTPN14 SOX18

Gene list: lymphangiogenesis
Lymph vessel formation when new vessels emerge from the proliferation of pre-existing vessels. (Gene Ontology, GO_0001946)
Link: http://amigo.geneontology.org/amigo/term/GO:0001946
